# ELK3 (ETS transcription factor ELK3)

Organism: Homo sapiens
Source: ChEA3 tissue library, adipose
Content: genes co-expressed with the factor in samples of this tissue

Co-expressed genes (300):
PALM2AKAP2 SWAP70 SPRED2 TMOD3 DYNLT5 UACA STX2 LSM14A CCNYL1 GNB1 SLFN11 ADGRL4 CD2AP ZEB1 UBP1 CTBP2 TMEM44 GIPC2 FZD6 WIPF1 C18orf54 PLS3 SEC63 ETS1 CAPN2
SEPTIN2 PITPNB NRP1 NDNF TGFBR2 ARHGAP19 DYNC1LI2 MYCT1 KCTD9 MFSD6 PXN C1orf21 LRRFIP1 UBXN4 LRCH1 STIM2 LRRC8C SMC3 PTPN12 PCNP SMNDC1 AP2B1 PAK2 BCAP29 CD59
PSIP1 DEK PAPOLA KRAS MYO6 SEPTIN7 DGKE S1PR1 HNRNPUL2 KLF3 PABPC1 GCC2 SASS6 JAM2 SPTLC2 HNRNPH3 ACTR2 MSN ELF1 RAC1 PAQR8 RALA MOSMO USP12 SMARCE1
RAB27A UBL3 ANKRD29 KCTD12 NUMB ARL15 TEK YAP1 KCTD10 TBC1D15 PPFIBP1 CTNND1 AC069282.6 CYYR1 EOGT PKP4 PPP4R1L TSLIG3B CPT1A RGS5 IFI16 TAB2 JCAD EMCN ARHGAP24
GABPA CDK19 ERLIN1 KBTBD2 GXYLT1 PAFAH1B1 API5 ARL13B CTDSP2 RBBP6 SREK1IP1 BTBD3 CEP57 RBM26 SGCB CCNY STEAP4 MLPH PRPF38A CEP135 CTSO FLI1 EIF5B PTGES3 ARHGAP29
SYNJ1 SYT7 SERINC3 ZNHIT6 KTN1 ESF1 YTHDC1 ENAH PRKAA1 CLEC2B LRCH2 TDRP TSHZ3 LDB2 HMGB1 MED14 SUZ12 TUBGCP3 IDS RHOJ LPCAT2 SH3BGRL2 UBQLN2 CXCL12 KHDRBS1
PRKCH GPRC5B ELF4 CCDC68 LNX1 ERG HSD17B13 ZNF326 SHE ROCK1 FAM168A CCDC85A G2E3 LUC7L2 METTL4 GUCY1B1 GUCY1A2 GASK1B MINDY2 TM4SF18 CALM1 TRIB2 GRK5 EFNB2 CEP120
SEPTIN10 PTPRB FLT1 DENND6A SEC14L1 NEK3 KCTD3 SPARCL1 RAB6A ADGRF5 LPCAT4 TSPAN12 RNF38 GPR160 EFCAB14 GGNBP2 PLSCR1 BNIP2 RECQL VSTM5 PRPF38B PRDM4 AVPR1A TRAK2 TMC7
HNRNPA1 HECW2 BTN2A1 TCF4 CD93 TPM3 NUDT21 NCBP3 SMAD9 USP4 RBFOX2 MEOX2 NBR1 EHD4 YWHAE CAV1 PECAM1 WAC PCGF5 HNRNPR AIDA ANXA4 PPP1R3B TAOK3 UFL1
TM9SF3 DDX60 DPP8 RCAN3 PPP2R5E FBXO11 ADSS2 CHAMP1 HNRNPU OFD1 DOCK1 PCMTD2 BICD1 SPIN4 HMGXB4 CFL2 RDX APP CDK17 MYO5C DDX46 SLK BAALC DYNC1I2 RAB14
DSG2 CDC14B UBE2K SLC25A30 IRAK4 SLC60A1 ABI1 FAR1 SLAIN2 CSGALNACT2 MDC1 MAP4K5 TGOLN2 CLIC2 ITPRIPL2 ZNF532 FBXL3 BICRAL ZRANB2 GPATCH8 RBM25 IL33 MEF2C UPF3B DNM3
SMC5 RFXAP RCBTB1 ARL2BP JAZF1 PBX2 HLA-E STXBP6 GIMAP8 WASHC2C EEF2K HECA TTF1 CDC27 ARHGEF10 TAGLN2 RRN3P1 SLU7 MSRB3 CPNE8 BTN2A3P GTF2H2 SNAP23 SFPQ INPP4B
